Organism: Homo sapiens
Source: Harmonizome dataset TISSUES Text-mining Tissue Protein Expression Evidence Scores
Set type: tissue
Association: protein-tissue associations from automated text-mining of biomedical literature
Measurement: association by text-mining

Genes (1646):
HRAS, SRC, ZHX2, GRP, FN1, INS, FOS, ALPL, ALPG, ALPP, FGF1, JUN, AKT1, BGLAP, RUNX2, TNF, TP53, TGFB1, KRAS, FGF2, CDC42, BMP2, PSMC6, MMP2, IGF1,
MCF2, RAC1, RAC3, EGFR, GCG, CCND1, SP7, INSR, HPRT1, MMP9, GRB2, CDK2, CDKN1A, VCL, PLEK, PDGFB, NR3C1, ABL1, NGF, MAPK14, IBSP, GLB1, KNG1, CASP3, SPP1,
PYY, ODC1, NRAS, PLCG1, PLG, ERBB2, MYC, IFNA1, TRAF3, COL1A2, HSPA4, SRF, ALB, RET, CRK, DHFR, CDK4, MMP14, PTH, CAT, IL6, IRS1, CSF1R, GSTA1, TNFRSF11B,
GSTA4, FES, GSTA3, TIMP2, GSTA2, PXN, PARP1, PPARG, PLAU, COL1A1, CTSL, MDM2, SOD2, RASA1, IL1A, MAPK8, PTPN11, CDKN2A, CREB1, SEBOX, TIMP1, H2AX, WNT3A, IL1B, STAT3,
FGF4, EIF2S1, EWSR1, RNASEL, MMP1, ACTG1, DNAH8, AR, RALGDS, EGR1, CALM2, BAX, CALM1, CALM3, NMB, PTGS2, FGFR2, GPR119, RAP2B, RRAS2, GLP1R, STAT1, HGF, KRT3, ADCY2,
CDH1, ESR1, CDH2, TOP1, RAB1B, LOX, JAK2, SAR1A, PLA2G1B, ARF3, IFITM1, RHOB, LGALS4, IGF1R, CBL, NFKBIA, CD44, H3-3B, H3-3A, MYOD1, H3-7, TERT, GJA1, DPP4, ACTB,
ANXA5, PTPN3, SP1, IRF1, TF, ACP3, ATM, PCNA, PDE12, RALA, BMP4, VDR, IL2, RB1, MTOR, SCP2, CEBPD, PLAAT4, CDKN1B, RPS6, TSPO, PTPA, DHDH, PTPN12, GPBAR1,
JUND, RPS6KB1, CD4, CSF1, GSN, CSK, LPO, MARCKS, CAV1, IFNB1, PTPRD, MET, ABCB1, GRPR, FOSL1, ERVW-1, VAV1, CCNB1, ETS1, JAK1, CASP8, HDAC9, RASD1, TSG101, CSNK2A1,
CD40, PPARA, LIG1, GNA15, NMBR, CCN2, BECN1, EIF4E, TNFRSF1A, HNRNPU, PAK1, GNA11, TPM1, RRAS, IL3, CFTR, RAPGEF1, ICAM1, MAPK1, AFDN, MMP7, RAC2, MMP3, CREBBP, CD40LG,
CSF2, CDK1, CLNS1A, GADD45A, TNFSF11, MAPK9, RNASEH2A, PRKD1, RAP1A, GIP, PRKDC, RELA, FURIN, H4C3, H4C2, H4C1, H4C6, H4C5, H4C4, H4C12, H4C11, H4C9, H4C8, H4C15, H4C14,
CYP1A1, H4C13, H4C16, HSP90AA1, PTHLH, SMAD2, HDAC1, MAPK3, ITGA2, DECR1, GAS1, CENPV, HLA-B, PVR, FYN, FGFR1, ATF4, TUBA1A, CSN1S1, PITPNB, RACK1, GOLGA5, NFIC, RTN4R, FLI1,
MSX2, TNC, NPM1, MGAM, BCL2L1, ECT2, IRF2, TFRC, EPS8, GAPDH, CCND3, GHR, CDK6, MMP10, PKN1, MYOG, EEF2, TYMS, ABCG2, CD34, NOG, TICAM2, MMP13, SIRT1, DDIT3,
ALK, CASP9, HBEGF, GPX1, CDH11, PITPNA, CCNT1, CRYAB, E2F4, ARAF, PTN, FOSB, ERBB3, MCRIP2, EIF3A, BMP7, CTSB, NECTIN1, SLC35A2, PDGFRB, CHKA, HIF1A, GSK3B, RAB10, VEGFA,
PLA2G4A, CLOCK, AKAP13, GPX4, LCK, DCN, TLK1, SURF6, AXL, MSN, IVL, LRRC8C, SOS1, PTK2, LPL, MYB, PTGS1, HMOX1, DNMT3B, SERPINE1, LYZ, ITGB1, ZNF17, ARHGAP1, SMAD3,
GNAQ, STC1, MAP2K1, CFD, IGF2, REL, MAP4K5, AMFR, ELAVL1, NCOR1, ETS2, SDC2, CTTN, EZR, USF1, TYK2, PLAT, PRP4K, GPX5, FTH1, ETV4, UGT1A9, APRT, TIAM1, UNG,
TEK, LGALS3, JUP, PLK4, ERBB4, STAT2, PLK3, CTSS, PDGFA, NUCLEOLIN, OSM, S100A6, HSF1, TXN, IRS2, NPNT, SLC2A1, NTRK1, UGT1A10, UGT1A3, CYP1A2, TFPI2, IGHV3-30, MX1, CDK20,
AHCY, PTS, NFYB, DLX5, ITGA11, STK4, SLC20A2, RDX, NFYA, LDLR, PPP1CA, KHDRBS1, UGT1A7, TGM2, NGFR, RECK, FGF7, MARK2, GSTM2, BMP3, TRPC7, UGT1A8, UGT1A5, TYRO3, MBP,
FRS2, UGT1A4, NFIX, NF1, SPARC, FABP4, FMN1, PRKD3, GAS6, AKAP12, STK17B, ATG5, EEF1A1, KAT2B, RIPK1, DNMT1, UGT1A1, BCL2, PXT1, BMP6, HMGCR, PTPN1, ADRB3, FTL, ACKR1,
MAX, PTEN, THBS1, M6PR, OR11A1, MBTPS1, IGFBP3, NFIB, DNM2, RGL2, RBM22, GPI, CEBPB, JUNB, NFIA, LRP5, TPR, CASR, CTSD, RHOQ, XPO1, F2R, YY1, NQO1, ID1,
EIF2AK2, DNASE1, CDC25A, BDKRB1, DKK1, FGR, ARHGAP35, RARS1, LTA, BCCIP, NF2, PRDX5, SLC6A6, ADRB2, LRPAP1, HDGF, TOP3A, PLK1, KITLG, NANOG, SMAD4, SST, IL4, IARS1, ANXA2,
AXIN1, CCK, FKBP4, PGR, XPA, HNF4A, SRSF1, RXRA, ENPP2, FASN, TNFSF10, B4GALT7, CTNNB1, PPID, MPZL1, PRMT1, NEXN, RAD51, CAST, EIF4EBP1, NTF3, KDR, PER2, BTG2, MYF6,
TNS1, TOB1, STAT5B, MGMT, GBA1, USP5, NTRK3, CD9, HSPA8, MGAT5, CD22, TGFB2, AKT2, JAG1, DOCK1, PTH1R, TCF3, SMAD7, CALR, EIF2AK3, TFPI, IRF3, CTNND2, SERPINH1, PLOD3,
CRKL, SMAD5, HSPA9, GLI1, ANK1, CD3D, GSR, TYR, RMDN1, CCDC25, FBXO30, IFNA4, MAZ, NTF4, LGSN, ANPEP, TAGLN, POT1, AHR, FASLG, GSTP1, ZNF384, EPS15, MYBL2, MITF,
GAST, H2AC20, H2AC18, H2AC19, ETV1, GLP2R, EPHA8, ADK, TFG, BMP1, ARHGEF7, GUSB, TNFRSF1B, EDN1, WNT1, B4GALT6, AZU1, EEF1A1P6, CARD17P, TGM1, DYRK1A, NUDT16L1, PRKN, MMP11, TAC1,
LIG4, FUS, MIXL1, SLC3A2, SULT1A1, SDC1, ROCK1, KRT12, BDNF, FGFR3, ADAM12, MNT, SPRY2, PBX1, ARHGEF1, NFATC1, FOXM1, ERCC2, GAS2, CDA, GIN1, KLF10, IQGAP1, CAVIN1, PPP1R12A,
P4HB, CENPW, MDK, FBLL1, TMEM143, G6PD, PTCH1, ASAP1, PDIA3, CTSK, PDGFRA, DNTT, HMGB3, POR, SLC17A5, FBXO17, BTAF1, OGT, PLAA, PPP1R15A, PPP2CA, FLT1, ZFP36, LEF1, STRBP,
MX2, PRMT7, TOR3A, NOTCH1, NFAT5, ATIC, MECOM, PTGDS, PCSK1, MMD, CYP2E1, NRCAM, GCAT, GOT2, ELANE, DCUN1D5, TSHB, RARA, ADA, EFCAB6, ARFIP1, SCGB1D1, CCKBR, GATA2, RTN4RL2,
MAP3K5, E2F3, NPS, PKM, PHEX, PGF, CD80, CDK9, MAP2K3, SPRY1, FGF5, WNT10B, AP1M2, BDKRB2, ELF4, SPIN1, CYP1B1, ARHGDIA, FFAR2, HLA-A, HCK, RAP1GAP, SLC20A1, TXLNG, PSG5,
BGN, XRCC6, IFT43, LIG3, KANK3, TJP1, PEX19, IFIT2, PIK3CB, MAP4, THY1, MAP3K12, F2, AP2M1, PPP1CC, MAPT, PI3, MAP2, GTF2B, SDK1, TERF1, ZBTB6, NPR2, WNT2, WAS,
CAV2, KAT5, SHH, DLK1, TPI1, RGS2, CCN1, NOC3L, VAV2, CCL2, PPP2CB, PLK2, GUCY1B2, AURKB, GUCY1A2, COL18A1, UCK2, LEP, CA2, PTPRN2, MFNG, FADD, ATF3, FRZB, MCM8,
NCAM1, CRY1, IFNA2, ST6GALNAC3, IFNA21, CENPB, BRS3, PLD2, IGFBP6, NFU1, ARHGEF2, MAP2K4, PTTG1, B3GAT2, MTHFD2, CD38, DVL1, PRIM1, FGF8, ENOX2, ROCK1P1, RAP1B, H2BC26, TMBIM6, H2BC18,
H2BC9, H2BC5, TMSB4X, CCDC8, VASP, LPAR5, ITGB4, TFAP2A, PPY, EREG, PPIG, SP6, PPBP, H2BC1, WBP2, SARS1, FLNA, CXCL8, PKLR, TACC3, CHEK1, IFNA17, SOST, SLC25A18, EIF4G1,
PAX3, LIPE, TAT, PRMT5, RPS6KA3, BIRC5, FANCA, H2BC7, H2BC4, PML, E2F5, TK1, IL11, POSTN, DCK, GLO1, ITGB7, AK6, GDNF, DUSP6, RXRB, STARD4, PPP6C, SFRP1, PLA2G2A,
POMC, HNRNPA1, CD58, RGL4, PAX6, LYN, SHB, APAF1, ITGB2, SAXO6, UCK1, CSDE1, THOC6, GDF2, PPP5C, UCKL1, PPP3CC, FFAR4, HNRNPK, CA9, NELL1, TLK2, ADM, VMA22, DCUN1D1,
E2F1, SH3PXD2A, B2M, CCDC6, CLCN3, PNP, STAT5A, TNXB, THRA, ENGASE, THRB, CDC6, RFC5, ELN, DSP, HNRNPA3, USP17L2, ABI1, PTPN6, PDE4A, FEN1, MYLK, HIVEP3, MYH11, PPEF1,
LAMP1, HIC1, LUM, SCARB2, MCRS1, PLD1, MICALL2, HPSE, SGPL1, SPTA1, GGT1, CRY2, HLA-G, RNF185, MGP, CYP2B6, COXFA4, CALCA, TIMP3, ITGB8, TNXA, USF2, PPP1CB, EML4, ETV6,
MT2A, ITGB6, HDAC3, BCAR1, HEXA, SRI, SMARCA4, CD81, HEXB, HDAC11, PLCB1, RRM1, ACBD5, FGFR4, DUSP12, BCKDHB, GADD45B, SUPT20H, PRDX1, LGALS1, ABCC3, IFNA8, AIFM1, RFC3, IL32,
TPD52, TAF8, PPP3CB, E4F1, DHPS, YJU2, PABPC1, RAB40AL, WNT11, DTYMK, CDC42EP5, RNASE1, PACSIN2, PLCL1, COL5A2, GRAP2, ITGB3, DOK3, STIP1, ACAP2, HYAL2, XRCC1, CDCA3, TCF12, ADRB1,
PCSK9, CENPC, JAG2, B9D1, LDLRAD4, CHORDC1, ARHGEF10L, EMP2, RFC4, TXNRD2, ALOX5, DCTD, SRPRA, GGH, CPE, CDK7, PIK3CG, IFNAR1, RPL34, SGK1, TMEM108, TCF7, SP100, CCND2, EBF1,
PLOD1, EIF3H, CDSN, IL2RA, BLK, HSPA1B, S100A13, CAPN7, HELZ, CYP3A4, DEPDC1B, UBXN11, MST1, JAK3, STAT6, GRIK5, LARP1B, TOB2, MYBL1, GSAP, CREG1, SERPIND1, RAD17, RAD51C, PPP3CA,
DDX19B, MMUT, NRF1, CREG2, CDC25C, PF4, ANP32CP, TGFBR1, AMD1, HELLS, NTRK2, MPP3, TBP, DLL1, HMGA2, PMP22, SALL1, C1orf35, MZF1, THBS2, ISG20, NFKB2, TNK2, DES, SBNO1,
TAF15, DOK1, HNRNPDL, ZFP36L1, MYO18A, ATR, POLDIP3, ARF1, FHOD1, DKK2, CCNA2, FILIP1, TRIP6, LTF, SERPINB6, CD55, PLAG1, BTC, SAT2, ITGAV, ROS1, CTSG, LPAR3, CNTN2, PER1,
FPR2, RPSA, MTR, PAX4, UHRF1, CHRM2, EIF3E, TRADD, SUCLG2, SRSF2, HK1, LPA, PPP4C, PBK, RPL32, NPPC, YES1, SERTAD2, USP4, MCM3, AK2, ADCYAP1, ATF6, GATA4, GSS,
CENPS, SELE, MYF5, MEPE, NLE1, SLC35B1, ID2, VCAM1, SOCS3, RELB, PDPK1, WRN, KANK4, XPR1, CKM, HNRNPC, DENND4A, REV3L, AREG, CIITA, VCAN, XIAP, ATP2C1, SPATA13, SH3D19,
F3, BANF1, IFNG, IFNAR2, CARM1, TNFRSF12A, CCR5, SUPT3H, HDAC2, WT1, RGS12, ANXA8L1, RIGI, APOA1, MNX1, NCK2, CDKN2B, GFI1, OGN, MAF, JAML, NR1H4, COL3A1, MYO16, BAIAP2L1,
TRAF6, NID1, SH2D1B, IRF9, TLCD3A, MSRA, IFNA6, PTPRH, MCM2, SLC7A11, HPX, MECP2, CGB7, GCNT1, RIPK3, GUCY2F, MRE11, TAS2R9, CFL1, EIF2AK4, ACTA1, SREBF1, ITGA4, PLGRKT, GHRL,
CCL11, CGB5, CDH5, SMARCAD1, SFRP2, CD63, DDR2, MDC1, YWHAB, PTGER4, LGALS7, FGFBP1, EDNRA, MMP25, L1CAM, EIF4B, HLF, RELCH, IDH2, IDH1, STARD5, NFE2L2, NOS2, CCL1, SDF4,
CD46, SKP2, IFIT1, ID3, CXCL12, SLC25A16, FGF18, CADM1, MAP3K14, SPHK1, LRRC1, GCNT2, NCOA1, WNT5A, CD5, LRP6, CREM, PTPRF, ARHGAP31, MSH2, BMX, ABCA1, CANX, TCF7L2, CGB3,
ASGR2, ERN1, NDRG1, PC, KRI1, CGB8, DCTN1, SYNCRIP, CPB1, MN1, KLHL2, FLT3, ADAM19, PAK4, BTG1, IGHV4-39, KIF5B, EFNB1, MAP4K4, CIRBP, CDIPT, UBE2L3, ARRB1, POLE4, BRCA2,
ZNF689, GFER, AKR1B1, XPC, TET1, NUDC, BAIAP2, NTSR1, GUCY2C, MIF, CHST11, NPR1, KLF12, AKAP9, DUSP8, TFE3, SPTBN1, SERPINE2, HSP90AB1, MTAP, PKD1, COL13A1, TMEM53, WWTR1, MAPKAPK2,
ASGR1, H1-6, VILL, LSM1, OCM2, TEN1, PLEKHF2, ZNHIT1, SOX2, CSF2RA, GCNT4, PDGFC, ILK, OCM, TJAP1, BOP1, SPRYD3, MIER1, CENPT, EP300, GUK1, FMOD, NR3C2, RPS6KA1, BSG,
SLC23A2, CDT1, PIK3R2, TEAD1, CCL13, SMYD3, FKBP1A, NEFM, VPS72, GYPC, CNTLN, ETNK1, MAP3K11, HES3, AHCYL1, EEF1A2, AFP, C19orf33, PCSK6, RAD52, MGAT4C, SERPINB8, TAB3, BORA, IKBKB,
CASZ1, CDC42EP2, POLE3, HACD3, EVPL, KIF23, MYEF2, SESN2, APEX2, GNAT3, CHRM3, EIF5A, SNX25, CRISPLD1, EEF2K, FGD1, TMOD4, C1R, FBLN1, POLR1E, LATS1, CDH4, RASGRP2, CUX1, PITX1,
PFN2, HAT1, GCK, PGK1, JDP2, PAPOLB, EPB41, RFC1, NPY, HBA2, PTX3, HOXC8, AHRR, IGF2R, DIRAS1, KLF4, TTL, NOX1, PFN1, SLIT1, HSF4, EI24, RPS10, DIAPH3, CAPNS1,
KLF5, ROMO1, PDGFD, SPI1, MPG, GGT2P, FNDC3A, EPHX1, PPP1R26, TOM1, FXN, CEP70, TNKS, ENTR1, RETN, TMA7, TAF13, ETF1, SDC4, PRL, HSPA5, CDC42SE1, RGN, CLU, AGTR1,
FOXP2, TGFB3, CD151, ACAP1, XBP1, CDC42SE2, RIOK1, NES, PNMA2, NR1I2, RACGAP1, IL7, ITGA8, HPGDS, TSHR, NISCH, SBF1, OCLN, AEBP1, THOC1, CD36, F9, PARM1, ESR2, GADD45G,
BCL2L11, LMNTD1, GPRC6A, FLG, DCP2, C1S, TNFAIP3, TGFBRAP1, HAS1, CALCR, DTD1, NTS, AOC2, CBX5, CHGB, SMARCA5, RAN, FOXO1, PSEN2, ANXA1, MCM7, CD276, PIGU, GSTM1, INSIG1,
GIT1, HEBP2, ITGA3, UBE2H, IL17RD, GUCY1A1, CDHR5, PPIL1, ITGA5, CASP7, WEE1, CXCL10, CASP8AP2, HOXD9, DUT, HINT1, MYCL, PLIN2, MRTFA, CCNA1, MAPKAPK5, LIMK1, CMA1, MKRN1, GIPR,
PCSK2, RGL3, E2F6, SLA, MRPL37, MOSPD1, FST, SMURF1, FUT4, PLIN1, ANGPT1, ANP32D, WNT5B, EHD1, HBA1, SMN2, LTBP1, RGS19, IRF2BP2, ATF2, THOC7, THOC2, ZYX, ICAM3, FGF6,
SMAD9, S100A4, GABPB1, MPL, HTR1F, ABCC1, CSN2, EML1, MYL12A, KANK1, NUDT16, LAMB2, TSKU, HBB, CTNNA2, NR2F6, PBX2, MRPL41, SELPLG, UBTF, PCOLCE, RAB13, METAP2, LRATD1, RALGPS2,
NDN, NBPF1, MAG, LAMP2, SERPINB1, MYEOV, FAXDC2, KRT81, PKD2, PES1, CDCP1, PLOD2, VAV3, ACOX1, SELENOS, HMGB1, GPC1, CTSA, HNRNPD, SERTAD1, ITCH, ALKBH5, RFC2, SMN1, RPL29,
MAPRE2, PDSS1, SERPINA4, MTNR1A, PTPRA, OGG1, PDIK1L, WFDC1, CXADR, SPINK1, UPK2, SCGB1D2, EDNRB, ZMYND11, GATA6, MAPK7, ZNF423, NPPA, KRT19, FPGS, KLF1, NUP98, CNOT6L, PTGFR, NIN,
PRKAR2B, TRIM27, MCM9, VWF, FBN1, CBX3, H3C7, H3C8, H3C4, H3C12, H3C11, ADCY3, OBSL1, H3C2, HLA-DRB4, HNRNPL, PTTG3P, DDX21, CD74, CHCHD2, CNTF, AOC3, PDCL3, CHAT, CXCL17,
NEUROG3, IRS4, HAS2, PIK3CA, NR1D1, CALD1, RBM3, DSC3, ASAH1, CHGA, LY6E, DUSP3, ARID1A, AHNAK, MC1R, RIPK4, CCNG1, NOX4, DUSP15, FGF3, DR1, STK17A, EARS2, CYP11B1, CYP11B2,
ZNF222, FDX1, SULT1A4, ARRB2, INPPL1, PDCD6IP, DNAJA3, RHO, CYP21A2, UGT1A6, SULT1A3, FCGR2A, GALNT12, DNM1L, ZNF74, UGT2B4, ATP2B4, RSF1, KCNJ11, ARF6, MED1, MMP26, ECM2, GNRHR, MATN3,
RAMP2, STAR, RAMP1, NCOA2, ABCC8, SCARB1, RAMP3, KLRC3, ADRA1B, ACACA, RAD23A, MMP21, SLC27A1, SVIL, FUT3, UHRF2, NOS3, GZMM, AKAP8, CYP2D6, FCGR1A

Gene set: fibroblast cell line
